# UTP diphosphatase activity

Organism: Escherichia coli K-12
Source: Gene Ontology annotations
Aspect: molecular function
Evidence codes: EXP inferred from experiment; IDA direct assay; IEA electronic annotation

Catalysis of the reaction: UTP + H2O = UMP + H+ + diphosphate.

Genes annotated directly (2):
- ygjP (putative metal-dependent hydrolase): enables, EXP PMID:27941785; IEA
- yhdE (nucleoside triphosphate pyrophosphatase YhdE): enables, IDA PMID:24210219; EXP PMID:25658941; EXP PMID:28811554; IEA

Identifier: GO:0036221
Synonyms: uridine triphosphate pyrophosphohydrolase activity
Parent terms: is a nucleoside triphosphate diphosphatase activity
